# KAR4 (Kar4p)

Organism: Saccharomyces cerevisiae
Source: TFLink, small- and large-scale evidence

Targets (660):
HOC1, STE6, RPL24B, RTC2, TOS6, WTM2, SEC66, PRY2, ENV9, URA1, PIR1, MEI5, PAU11, TMN2, BIO3, MUM3, TMA16, MOH1, ESF1, TRP1, HTB1, ADE17, TRL1, ICL2, RPP0,
UBI4, HIS4, RPS10B, MF(ALPHA)1, NOP15, TOM6, DFG10, OM14, DSK2, COS10, PTH1, CYS3, BUD27, RPL22A, THI11, RPB11, ZUO1, ECM25, TIR2, SRX1, SAS3, RPL25, PTR2, YBP2, SSE2,
FAF1, FET3, MPS2, PPG1, CLA4, SMF1, SIP4, FRK1, HXT14, PYK2, RPL31A, RPC10, NOP10, KIP1, UGP1, URA4, MSH5, HSP42, MOB2, ADH1, KIN82, RPS23A, POL30, YLF2, HAP1,
HVG1, GPH1, HHO1, CLN2, FRE2, TGL1, GUK1, RPS21B, HEM13, SDL1, KTR5, ALT1, PRP45, MDH2, UGA2, OYE3, TY3B-I, VPS54, CMP2, PRR2, SYN8, BUD25, VHR2, SNO4, DFR1,
TSC10, MF(ALPHA)2, TIM11, AUS1, FCY2, MTO1, NSR1, ECI1, RPL41B, RIM21, DCG1, FLO11, STE2, SRC1, YIH1, CLB4, PAU15, HSP104, ARG1, HIS3, HSP10, RPL42A, TIP20, IOC4, PRM7,
MAS2, RBD2, RAD53, JJJ2, MRPL4, SNO1, LAP2, TY5B, TRX1, DCI1, LSM2, RRN7, PCL1, NUP159, ADH5, GRE2, CCA1, RPS29B, RPL27A, ECM11, SPO75, CWP1, DSF2, CRC1, HHF1,
SLI15, PRM5, BUD28, LEU2, DIG1, MGA1, JSN1, ORM2, TOS4, PAU6, BOP2, RPB10, RPL4A, SPC42, PST1, SPC24, SUN4, RPL41A, LST8, DIC1, REE1, CPT1, IRC19, PHO85, ATP18,
STE13, PUN1, AFI1, CIK1, SUI1, HDA3, ADH3, MGS1, SBH2, CIS3, BSC4, MNN1, IMD4, SSS1, TUB1, ISC1, TAT1, CUZ1, YIM2, RPS21A, SKI2, IME4, CSR1, HSP12, ECM23,
YVH1, BIO2, BUD26, RSN1, ARR3, SEN34, SAG1, NMA1, UGO1, RRT6, RTA1, AXL1, SCW11, EPL1, ARO80, DUO1, MAC1, TY3A-G, LAC1, ECM18, ECM30, FEX2, HEK2, PGA2, PMU1,
TUB2, FUS3, ULI1, KAR4, RCN2, CCW14, MPH1, RPS10A, SSU1, VPS36, SWI4, BAR1, GAS4, PDS1, DOG1, USO1, GET2, PXR1, ATO2, MET6, MED6, MMP1, RPS26A, ECL1, ARG8,
ADE4, AGA2, HO, PRM2, PAC11, CLB6, FLO1, TIM10, CHS7, RPL36A, IMA5, NCA3, ALP1, GIC2, RRD1, PRM9, ADE2, GDT1, CAT2, BMT6, VPS73, SAM2, HIS5, MSC3, TCO89,
DBF2, PHO84, VPS9, STE3, PCI8, PRM10, VPS61, DDI3, FUS1, RCK1, TEC1, ARP2, IRC18, AVT2, HMS2, PAU12, MMS4, TIF11, ISU2, OPT1, ARG3, ADH2, RPS1A, GFD2, RPL37A,
LYS20, TMA10, RAD5, MHP1, SLK19, PDR15, BAG7, THI7, VEL1, EDE1, MET2, RPS1B, HSP30, SEO1, TRM1, AEP3, CDC5, COS8, HSP82, SRL4, RIB4, WSC4, CTR1, UBP7, YRB30,
SHE1, SHH3, EMC5, VIK1, SAD1, NOP53, ELO3, TBS1, SPG4, VTC3, PHO11, LYS9, ARN2, TEF1, RPL27B, RPL37B, GPI16, DBP7, RDH54, BGL2, FUN26, PSR1, SCW4, CDC6, SPC25,
SKG1, STD1, RSB1, DLD3, HBT1, RPN13, SSH4, REG2, GMC2, HXT16, VCX1, BUD19, MDL2, LDS2, EMP70, PEX27, RPL8A, CYC3, SPR1, DUG1, DIT1, ILV6, CUP9, AGA1, GAD1,
ULP2, SSA4, PHO5, INO4, SPO77, SAS2, AAD16, MFA1, POR1, LYS1, YSW1, SAE2, TDA4, ESP1, HUA2, AAD4, LPX1, NQM1, COS7, RCL1, IRC15, RTT105, ECM12, MYO4, ABP140,
TOM7, HAL1, FKS1, RGS2, LEU1, RMD6, SAM3, SED1, OXA1, APP1, SHC1, RNQ1, EUG1, AAR2, CDA2, RPS30B, HSP150, TIP1, TAF1, MXR1, CDA1, PFA3, GNA1, ATX1, PAU21,
LYS21, UTH1, CHD1, MAL11, SDS24, SSH1, MMS21, ATR1, AIM10, HEM3, NIS1, RPS27A, SPC2, DMA2, AKR2, BIO5, YBT1, GAS2, ERV46, VAM3, NOP8, AIP1, ETP1, SLD2, RPP1A,
SUR2, ALD5, RNR3, PHR1, KAR9, ADE1, PUS7, ERG3, SFG1, ADH6, JIP4, SNF7, RPS6A, RME1, ICS2, SPL2, ADE12, FMP45, RPS26B, SOL2, SAM1, CAM1, NUP188, PAU1, DAL80,
KAP122, PCL2, SNX4, ZEO1, MST27, OAC1, PAN6, PHM6, HMRA1, CMR1, FCF2, SPC1, RPL35A, RPS30A, ALD6, IZH4, CDC20, NOP4, QDR2, VAM10, RPL43B, RPL42B, MDY2, RPL33A, PRM1,
RPL3, LSM7, SRL1, BUB1, PNP1, MAK16, YIF1, POM33, SET6, SIS1, GIP1, YIG1, UTR4, RIM11, HXT1, KAR3, FIG2, APL5, RNR4, NUR1, BRL1, GSH1, NRG2, MPC3, HOS2,
DFG16, ARO10, XBP1, YAH1, ELF1, PRY1, RTC3, AIM32, OST6, CLN3, ARO9, DAL1, PGM1, PEX34, HMLALPHA1, SLY41, SPC29, SPB1, ATG22, ATP22, CSI2, HNM1, OSW1, SIP18, MVD1,
ERG13, APJ1, MEK1, FIG1, MND1, FYV12, DUR1, CUP1-1, BNA2, MATALPHA1, URB1, MPC54, PEX18, HCA4, FMP23, HXK1, BSC1, RPO31, YSR3, PES4, RAX2, SRP40, ADA2, OLI1, LPD1,
MCH4, MIF2, HPC2, PDR8, MET17, CRR1, SET2, CIT2, CHO1, STE14, VMR1, AGP3, BIM1, REC114, THR1, NFS1, HSP78, NOP1, PAU14, THI22, PHO81, BXI1, GTT2, WTM1, ALD2,
HST3, SRL2, ELP4, FRT2, KRE1, RAD51, TFB3, SPO11, DIP5, PAU20, ICT1, ERG9, GGC1, PRY3, ROG3, ACM1, IRC7, PRM4, RPL29, ARR2, GAT4, MRS1, SRY1, SPS1, PEP3,
RPS29A, RKI1, BAT2, FUI1, FLO8, PDR16, PHO2, MRP4, SVS1, ICY1, RRP8, PRM3, BTN2, SHG1, MPH2, TRX2, AAD6, STE24, YIP1, HPT1, RPL35B, BNA1, AMS1, AVT3, BAT1,
TDA8, HXT9, RPS27B, ECM1, SIM1, BET2, URM1, RPL24A, MHT1, RPS6B
